Organism: Homo sapiens
Source: Enrichr library lncHUB lncRNA Co-Expression
Set type: genes whose expression correlates most with the named gene across public RNA-seq samples
Resource: https://amp.pharm.mssm.edu/lnchub/

Genes (100):
SIRT7, RPP21, PALM3, PLA2G2F, SNCG, TRIM31, ASCC2, GNL3, DNM2, UPK1A, C19orf33, SRC, VSIG2, PABPC1L, SLC16A5, CNKSR1, TMC7, SPINT1, KRTAP5-9, ZNF823, BICDL2, S100A11, ANKRD65, TINAGL1, TBC1D3B,
SH3GLB2, VGLL1, TBX6, OR5M11, BCAT2, TBC1D3K, UBALD2, TMPRSS4, UPK2, TBC1D3D, PPARG, BTBD16, MKRN2OS, CMTM7, TBC1D3C, PADI3, S100P, TNFRSF21, OVOL1, IER5L, KRT7, MSX2, NPAS2, PAQR7, S100A6,
FOXQ1, ZNF600, PLEKHN1, TBC1D3H, TBC1D3E, NR2F6, B3GNT3, SSH3, ZNF432, GRHL3, TRAK1, SHISA5, TBC1D3, RNF223, ADIRF, TBC1D3F, GGT6, ZNF440, DENND2D, ELF3, UNC93B1, TMEM184A, ZNF165, KIFC2, PTK6,
SPTSSB, CLDN4, GIPC1, CAPN1, TNFAIP2, ID1, PWWP2B, PSCA, TBC1D3L, TBC1D3G, GDPD3, THEM6, OR10H5, ARRDC1, EPS8L1, TBC1D3I, SERINC2, SH2D3A, C1orf159, ACER2, ZNF888, TEAD3, IRAK2, ALS2CL, AMIGO2

Gene set: LINC01764
